obesity
Homo sapiens, Harmonizome dataset GWASdb SNP-Disease Associations

An eating-related disorder in which excess body fat has accumulated to such an extent that health may be negatively affected. It is commonly defined as a body mass index (weight divided by height squared) of 30 kg/m2 or higher.. A status with BODY WEIGHT that is grossly above the acceptable or desirable weight, usually due to accumulation of excess FATS in the body. The standards may vary with age, sex, genetic or cultural background. In the BODY MASS INDEX, a BMI greater than 30.0 kg/m2 is considered obese, and a BMI greater than 40.0 kg/m2 is considered morbidly obese (MORBID OBESITY). (Experimental Factor Ontology, EFO_0001073)

Link: http://jjwanglab.org/gwasdb/gwasdb2/gwasdb2/go_trait/DOID:9970
Set type: disease
Association: gene-disease associations by manual GWAS curation
Measurement: genetic association by data aggregation from genome-wide association and other genetic association studies

Genes (2076):
BCHE, FADS1, CDH13, FTO, CETP, LIPC, MCM8, APOB, TMEM150B, APOE, APOA5, ADIPOQ, PLTP, GCKR, RSPO3, UIMC1, LDLR, LPL, POLR1HASP, PCSK9, SIK3, BDNF, TBX15, TFAP2B, NECTIN2,
ACKR1, CMIP, SH2B1, BUD13, ZPR1, HELQ, PRIM1, BRSK1, APOC4, MAP2K5, TBL2, ABI2, ADAMTS3, TOMM40, NRXN3, DNM3, APOC1, RAPH1, CELSR2, BDNF-AS, RHBDL2, TIMP2, ADAMTS9-AS2, QPCTL, PRRC2A,
LIN28B, LPA, RNPEP, ZNF483, NTAN1, ASH2L, DOCK7, TMEM258, TLK1, GIPR, MYRF, MLXIPL, TNNI3K, ABCG8, ADCY3, RXRG, GNL3, SLC39A8, SKOR2, PBRM1, CYP20A1, LINGO2, POLG, NBEAL1, ZNF664,
HMGCR, MTCH2, FNDC4, ZC3H4, APOA1, POC5, FADS2, PEPD, CARF, CPT1A, SYCP2L, GNAT2, CDKAL1, TRIM66, SLC22A2, ABCA1, SMOC1, ICA1L, ZNRF3, CADM2, WDR12, ATP2A1, NR1I3, LPAL2, TDRD3,
CCDC85A, BAZ1B, BCAM, KCNMA1, ATP6V0A2, PRKCH, NISCH, IZUMO1, FAM107A, EXO1, BBX, MTIF3, NLRP11, SBF2, STAG1, BTNL2, HNF1A, WIPI1, HLA-DRA, PLG, CPEB4, PACS1, LEPR, KNG1, GALNT2,
ST6GALNAC3, STK33, ETV5, SLC22A3, POLK, HOXB5, RMST, COBLL1, JMJD1C, CBLIF, SELE, CRTC1, FAIM2, RABEP2, LCT, R3HDM1, GAB2, FGF21, MCM6, MDC1, ZNF568, PAX5, HS6ST3, SEC16B, BEGAIN,
APOC3, ANKRD28, SIDT2, PAFAH1B2, TRPM3, MARCHF1, LHX2, RBM6, RPTOR, WHRN, RAB3GAP1, ABO, CDH18, GRIN3A, REEP3, SLC12A3, METAP1D, RREB1, ARL15, TSEN34, KLHDC8B, NUDT3, MATK, ZZZ3, NLRC5,
SPTSSB, HNF4A, ADCY9, CTSS, NCAM2, MTNR1B, MBOAT7, SMARCA4, CTNNBL1, RASGEF1A, CARD9, EFR3B, ARHGAP11A, NUSAP1, COL4A1, KDM3B, TMEM229B, MIR99AHG, PKHD1, NCAN, CHRNA3, PHF21A, GCH1, FSTL4, MPRIP,
GREB1, NCOA5, PCSK2, CCDC77, PAX6-AS1, KPNA3, KLKB1, AOPEP, KCTD10, ADGRD1, DNAH11, DNAH10, IGFBP5, MOXD1, PATJ, EEFSEC, AKT3, CDH4, ZNF446, FCER1A, MTMR9, NUTF2, LDAH, ANO10, DENND1A,
RBFOX1, ITGBL1, RABL3, SLC8A1, OLFM2, BABAM2, LRP1B, CCK, THOC5, UGT2B7, BANP, ST6GAL1, HMGA2, LRBA, SUGP1, PNP, NR5A2, NPC1, C8orf34, AGMO, SCNN1A, MDGA2, ADGRA2, SLC14A2, ECE2,
TBCE, DLGAP1, PDGFRL, GMIP, CCR3, PCDHB2, TPH2, CWC27, CCND3, GPC5, GPC6, TAF4B, AUTS2, HBBP1, CYP19A1, ZBED8, TENM4, UMODL1, SOX6, OPCML, PYROXD2, RSU1, SAMD13, TIMD4, RBKS,
SPOCK1, LMNTD1, DCC, CAMK2A, TAFA2, FARS2, SGCZ, SLC44A4, SEMA5A, ERBB3, LOC100129620, SNX29, PLA2G4A, TLE4, AHNAK, PBX4, IL22RA2, CACNA2D1, BACH2, CAMK1D, MVB12B, RYR2, USH2A, GRM8, TTC28,
LHFPL3, RORA, PCDH9, CSMD1, EIF4A2, ACMSD, ITPR1, C16orf96, LOC146513, GDAP1, KCNQ5, ATP10A, WWOX, RICTOR, SLC29A3, PRM1, TSHR, SPOCK3, WDPCP, MACROD2, LNPK, LRRN4, DSCAM, CLEC16A, MGMT,
FBXL7, MYH11, MATN2, SOX7, RYR3, MRPS17, GLIS1, ANLN, TNR, SV2C, XKR6, NKAIN2, IGSF9B, SHANK2, DYNC1I1, SIPA1L1, NOTCH4, ANAPC4, DAPL1, SLC4A1, MAD2L2, SLC22A23, C2CD4C, ALPK1, EDIL3,
PLEKHS1, B4GALT4, KMO, NAP1L1, IFI16, MIR31HG, CEP72, PPP1R12B, SPTB, SLC39A11, BMP2, NMNAT2, CCDC33, CHL1, CACNB2, EML6, NINJ1, CNTNAP2, SERPINA12, ARHGEF3, SEPTIN4, NR3C2, ICA1, PAK6, TACR3,
ITPR3, KCND3, TUBGCP6, ROPN1L, SLC7A10, TOX, RFK, PRKAG2, TMEM154, SORBS2, NALF1, OSMR, GATAD2A, PPP2R3C, LMX1A, GUCY1A2, ACTR1A, MSRA, PDE10A, PCAT4, MYOM3, SLC12A4, PVT1, DNAJA3, THSD7A,
LOC100507258, IRAK3, GCNT1, CCDC169, GTF3C2, GC, MGAT1, FMN2, MAST4, SCG3, EPB41L4A, FRMD3, EIF2AK4, SCG5, RIMS4, CLNS1A, NOX5, TRAF3IP2-AS1, DDX60L, SLC36A4, MIPEPP3, ANKS1B, ASTN2, ADCY5, CEP120,
FUT2, EPHA6, SRSF10, EXT1, MAML2, TSBP1, CDH12, WDR49, GLRX5, AP4B1, MYO3B, FOXP1, MBOAT1, CSAD, MAPK15, DTX2P1-UPK3BP1-PMS2P11, MAEA, MXD3, KCNH5, ALLC, DLG4, LINC01621, SHISA6, MICA, PVALB,
TENM2, TMC2, MYO10, TMEM82, RTN4R, B3GALNT1, DCTD, IQCH, TP73, FLJ32955, KIRREL3, PLEKHG1, FSIP1, SPAG16, PKNOX2, SNRPN, NRF1, SGK1, HAPLN1, FGGY, TMEM178A, DENND3, ARPC2, IL1RN, AATF,
PKD2L1, NTM, PDE4D, BTBD8, GALNT18, SYNE2, CA13, CACNA1C, SH2B3, PTPRD, MED13L, AFF1, F13A1, COL24A1, QTMAN, WARS2, GCLC, CEACAM22P, EGFEM1P, EXOC4, BMPR2, STAB1, PCDHA9, GAD2, FAM177A1,
CCR2, CCDC88A, TRIM63, SYT1, SAMD4A, EEPD1, DMRT1, DOCK8, TRAPPC9, CEP112, NUP153, SORCS2, CCDC27, PLGRKT, RPS6KB1, PKHD1L1, NSUN2, HMOX1, LPP, FLJ45872, ADCYAP1, MYO16, RHPN2, WDR59, TACC2,
NCKAP1L, ARHGEF10L, CRCT1, TIAM1, SLC25A48, DYNC1H1, UNC13C, PKP2, CYP2E1, NIPSNAP3B, POM121C, COLEC12, LOC284395, KBTBD11, LRFN2, TLE1, TFPT, DSCAML1, DPP10, ESR1, CRACR2B, S100P, MAGI2, ANO2, PARD3,
PTPN22, RSBN1, PHTF1, MAGI3, PEMT, SP140, EXD3, CUBN, PMS2P3, TICRR, RASGEF1B, ITPR2, CLDN23, EIF4E3, SLC24A2, PARP4, NELL1, HLA-DQA2, TWF2, LOC100507002, PTPRG, F3, TGFB3, NTNG1, PDLIM5,
ASIC2, HTR4, RBFOX3, BDH1, VWDE, TUBD1, SRPK2, ABI3BP, MBNL1, PLXND1, PIGZ, MTOR, CARD8, CASC15, CLVS1, ANKDD1B, KIAA1958, CTNND2, LTBP1, NACC1, SORBS1, ADSS2, ADCY2, UBXN11, MYO15A,
AGAP1, FBXO47, RARB, UBE3A, OTUD7B, LAYN, EHF, EBF1, ACD, TM9SF2, SMYD3, IL1RAP, LRRFIP1, CFAP299, PSAT1, OFCC1, TCF4, FBN2, TBXT, SLC28A3, TJP2, MDFIC, MARCHF6, DEUP1, PDZD2,
ZBTB46, NIBAN1, XDH, DUSP29, KLHL36, BICD1, DLC1, ORC3, PPM1H, ASZ1, CBS, ANO3, GTF2B, DPP4, SLC35A1, WDFY4, SCFD2, HPS1, CD96, DOCK4, FGF14, FMNL2, MAP3K4, RAP1GDS1, TCERG1,
DARS1, DCLK1, SOS2, LDLRAD4, MYO3A, STON2, KCNIP4, RNF43, ACOT11, PTPRR, PLOD2, KLHL29, RNFT1, ATXN1, APOC2, ANKRD36, THBS1, PFKP, KDM4C, DIRAS2, NPM2, UNC5C, LHPP, ZFHX4, RGS6,
CLYBL, RFC5, RAD51B, HDAC7, GABRB1, ARHGAP24, ACBD7, AK8, RHBG, ZNF536, PMS1, SGIP1, CRYBG2, RANBP17, TSC2, DPYSL5, ZFAT, RFTN1, CA8, CRYL1, CEP152, SLC15A5, DSTYK, PSD3, SLMAP,
PPARGC1B, ABCC9, SRL, FARP1, SLC22A8, IFNGR2, HR, ZNF585B, BRAT1, TPTE2P1, PANK4, TMOD1, LYPD6B, LARGE1, LMX1B, CERT1, SMARCAD1, MRPL52, EP400, LDLRAD3, ASB18, ASAP2, NPAS3, TNRC6B, GPR151,
SHLD1, PTN, MKLN1, NEDD4L, SLIT3, SAMD4B, CAMK4, TPRG1, KSR2, NEB, AKAP13, IRS2, ANTXR1, ST3GAL1, CYP2B7P, AASS, LY86-AS1, GPATCH2, ABLIM1, LRRC7, LRP8, FAM209B, RHOT1, CACTIN, KIF6,
EVA1A, TRAPPC12, ANKAR, ECE1, FCSK, CFAP95, HECW1, RADIL, ITPKB, GALNT13, AGBL1, TEX35, GRIK1, HMBOX1, KIF1C, SLIT1, LOC150935, CELA1, PKN3, BACH1, COX15, TGFBRAP1, NDUFA8, ANKRD16, CC2D2A,
RNF44, EDEM3, TREX1, PI16, KLHL32, ELAVL4, KLHL31, STXBP6, COL23A1, POLD1, HIVEP2, PHTF2, PILRB, SP110, CADM1, MAGI1, IL10RA, HDAC4, ATP12A, ADARB2, ALKBH5, ARGFX, KCNQ3, TSPAN5, PID1,
MOV10L1, CNTNAP5, DDB2, ZNF385B, SLF2, SPPL3, XYLT1, B3GAT2, ILF3, ANKS1A, KCNN3, PEBP4, NIPBL, ADORA3, HDAC9, RNFT2, URGCP-MRPS24, NAV2, PCF11, PRKG1, MGAT5, BCAS3, TMEM45B, UBTD1, MPP7,
FAM110A, ENTREP2, TRUB2, ATP8B3, JDP2, PDE3B, BICC1, TPRN, NKX2-1, SLC25A2, GSG1L, SMG6, SGSM2, GCN1, USP34, AGAP3, GBX1, CUTC, CDH2, LINC02898, TSPAN2, GLIS3, ERC1, DPT, PSPH,
OSBPL3, E2F3, ZFHX3, ELMO1, ENPP2, NRXN1, LDB2, IGF1R, PHACTR2, IPMK, STIM2, MTUS2, BAIAP2L1, TMED9, FHDC1, NOX4, CTNNA3, TGFA, PALM2AKAP2, MRPS22, DLG2, ETS1, KIRREL1, RASEF, NLRP8,
ADAMTS14, NCEH1, LEMD2, TTLL7, DCP1B, GRIA1, SLC30A8, PAX7, UNC13A, KCNB1, RAB17, NXPH1, SQOR, SLC6A5, ECT2, SLCO3A1, RPS14, PAK5, HCN4, NAV1, PTPRN2, VSIG10, RBMS2, MYB, ODAD2,
GRID2, LOC728323, CD38, CMTM8, SAXO1, ZNF695, SHOC1, PDSS2, RSBN1L, OTULINL, MARCHF5, ILRUN, UVSSA, C10orf90, AGPAT4, SLC66A1LP, BHLHE22, CCDC13, PREX1, IFT43, SPECC1, DST, FREM1, CNTNAP4, RGS7,
HPSE2, AFAP1L1, KDM8, SCRN1, FLJ33534, SMAD6, PUM3, OR5T3, RORB, ZNF470, GMDS, PIP4K2A, MYCBPAP, TBXAS1, ADGRV1, METTL15, ZNF804B, LOC100507053, MYO1B, NMU, TCFL5, RLN3, NOS1AP, CCDC69, TRPC4,
CYB561D1, DHX57, ADAMTS2, RBBP6, PLEKHG6, PLPPR5, FAM218A, CD46, CUL9, CFAP77, FYB2, BDP1, SEMA3A, SEPTIN11, CNTN6, LMTK1, SERPING1, CEP85, CREBBP, AMBP, HOXB3, RARS2, KALRN, HIGD1A, PNRC2,
VAV3, GABRA4, NDRG2, MIEF1, IPCEF1, RP1L1, TMC1, GCK, GNAS, ECHDC1, FMO9P, PAX6, CEP164, GALNTL6, BANK1, FBLN5, WWC1, DDX20, PPP6C, FRMPD1, SOX5, BCDIN3D, VCAN, ATR, RPS6KA5,
ADPGK, ERG, GRK5, SYCP1, PLXDC2, CCDC88C, DLGAP2, DAPP1, FRY, PRKAB2, MYRIP, FAM20B, DIO1, PRR16, SEC14L1, ADD2, AADACL4, LOC343052, POLR1D, ERI3, MEGF11, CENPM, CDC7, FLNC, EYA2,
PHF20L1, TFEB, ITPRID1, CCSER1, UST, PRDM5, TUT7, GZF1, KPTN, FLJ46010, TNFAIP8, KCNAB1, DAB1, ADRA1A, SPATA17, SV2B, DPYD, TRIOBP, FEZ2, KMT2E, SENP6, FAM178B, SLC44A5, STARD13, IL6,
KCTD16, CRHR1, PINX1, AARS1, PLA2R1, WLS, COL27A1, KANK4, GARRE1, PCDHB3, MYO6, FRMD4A, SLC7A2, ASIP, TTC32, LOC100506403, MVK, RNF150, ARMS2, UBASH3B, ABCA4, CYFIP1, OR7G1, MED27, EBF2,
NMS, SLC39A12, DDO, NALCN, CNTN3, BRD7, FLVCR2, LNX1, PRICKLE2, SLC35B4, AHCY, SLC9A9, COL4A3, SH3BP5, DHRS1, GRIK4, RALGPS1, MS4A3, INIP, SLC39A1, OXR1, HAS3, SYNPO2, SMCP, BLTP3A,
PNPT1, CPEB3, SYT14, NKAIN3, TMEM92, CHN2, PKIB, OSBPL9, INKA2, CTNNA2, CCDC122, IQSEC1, ALDH1L1-AS2, SRI, CDHR3, THSD4, KCNJ9, AFAP1, KLF7, KCNK2, FOXN3, KCTD1, PCDH7, PTK2B, SHISAL2A,
UBE2J2, LRRC4C, MCTP1, TRIM29, ABCA13, FHIT, OLFM1, AKAP12, CDKL1, EPAS1, IL12A, UBE2G2, SCML4, FER, TRDN, ADGRB3, GRIN2B, SARDH, SSTR2, NRG2, LOC100506944, GPR39, LRRC71, LOC339666, RRAS2,
DCHS2, SCUBE1, MAN2A1, DYNC2H1, TBC1D1, LRRC4B, CCBE1, NEBL, KCNQ1, CNTN5, SLC44A3, NBEA, ALOX12B, ITGB3, IQGAP2, ANGPT2, YIPF5, ABCC5, PODXL, PCNX2, CADPS, CHI3L2, LHFPL6, ZFHX2, GATAD2B,
CSMD2, HHIP, FAM53B, ATL1, CRIM1, SPART, TANC1, KDSR, SFSWAP, PDCD1LG2, PTCHD4, MTMR7, GRID1, FYN, CATSPERB, ZFYVE28, EXOG, FAM174A, ELSPBP1, GUCY2GP, PHLDB2, PTK7, DNAH6, HEG1, MAML3,
CLEC3B, ZNF71, ZNF415, SLC25A26, NPHP3-AS1, NCKAP5L, CACNG2, FANK1, CACNA2D3, PCGF3, NCKAP5, DAAM2, DHX32, CSMD3, GLIPR1, DPY19L2, PLB1, LEMD3, ISM1, CDK8, CNOT6L, IL38, MYH15, BCKDHB, ZMIZ1,
DGKH, CYP4F11, ABL2, PACRG, MMP17, KRT76, VAV2, DAZAP1, TOM1, OTOF, SPEF2, TMTC1, SIM1, ALPI, ALCAM, TFDP1, PITRM1, STPG4, IMPG1, WFS1, RNF13, NDUFAF1, LMO7, BNC2, CEP128,
CXXC5, BMERB1, ST8SIA1, ZNF599, ING3, ITGAX, SDCCAG8, MED20, HLA-DQB1, PBX1, KIAA1217, ARVCF, MATCAP2, TKT, MAPT, SEC14L5, DENND4C, TGM1, SULT2B1, MTSS1, ACOD1, CDH9, ROR1, RBM47, ZNF385D,
IGF2R, CFAP61, SULF1, ANKRD44, LINC00507, SEMA6D, PTPRM, CTSC, SEZ6L, MS4A14, RHOJ, TTLL5, GIMAP7, TRPC7, DRC8, DYNC2I1, CYB5A, C4BPA, RALA, AVEN, DERA, KIN, CNGA3, LRRC41, IKZF3,
SPARCL1, EME1, SRGAP1, ATXN7L1, GFRA1, SMAD7, CAMK2D, ZDHHC21, PLEKHA7, ASB4, L2HGDH, PRDM2, DNAH7, COL2A1, NLGN1, VSTM4, RIT2, KRR1, HAPSTR1, B4GALT6, AGPAT1, CCDC3, BRINP3, FOXO6, GRIA3,
FAM13A, NAALADL2, LRMDA, SRPK1, SOBP, LRRC31, LMTK2, GABPB1, ADCY4, KLF12, BAIAP2L2, MCTP2, SYNE3, ABTB3, CNTN4, PAMR1, RPL3L, DHRS12, KIF5B, UNQ6494, DIP2C, PALLD, AFF3, EVC2, QRICH2,
EPB41L3, INMT-MINDY4, PCP4, NFKB1, LOC339622, NOVA2, PROC, SH3PXD2B, PKN1, MYO18B, TTLL11, ABCG5, ELAVL2, TBC1D23, FBXO17, IFT25, NOL4, PDE11A, CTXN3, KIF13B, PFKFB2, NFATC1, PIK3C2G, CLASP1, CD22,
GASK1A, DOCK1, LYN, LVRN, LINC00466, SYBU, PCYOX1, CRACD, NME8, SMARCA2, DIPK1C, ADAMTS17, CELSR1, LOC100507443, AGBL2, PARD3B, LOC440704, ANKRD60, ASCC3, CTSD, OR51B5, ZNF521, ITGB8, LOC646626, GRHL1,
SFMBT2, CAMTA1, APBB1IP, LOC100129345, ACOT13, GDNF, MR1, LOC100128242, KCNT2, INTS9, NFIB, CDKN2D, NIPA2, ELP4, AAMDC, LRRC42, ADAM12, LDB3, BMAL1, MICOS10, HNF1B, AK5, MYO7B, SLC22A1, ZBTB44,
FAM135B, MTMR2, MEF2C, PDE8A, STON1, ARFGEF1, FOXP2, PPL, STRA6, WNT9A, RCAN2, PPP1R37, IMMP2L, VIPR2, WDR64, GET3, TGIF1, ECT2L, KAT14, NCAPD3, EPHA8, SCARB1, CDA, AMPH, CAPN13,
LPAR1, ADTRP, ALK, GPR183, SPNS2, PTPRT, KCTD15, HSPA12A, STOX1, NEO1, GSTA5, CGNL1, CREB5, THRB, NRG1, VWF, FBXL17, HAGH, WTIP, PLEKHG5, NT5DC4, C5orf46, DNASE2B, TEKT5, GCSAML,
TBC1D9, AARS2, SORL1, PNLDC1, PRKN, ATP8B1, RUNX2, MAP2K3, ANKRD42, SEPTIN9, XRCC4, LOC158435, OPRM1, DGKE, PADI2, DICER1, ULK4, RBBP5, TMEM108, ARHGAP8, PDYN, ATL2, LOC100507175, PNPLA1, TAF15,
LAMA4, TM4SF4, CLEC17A, TRIM42, ARID1B, SLC6A6, C5orf63, SNX25, FCRL1, CHD1L, GALNT10, PIGN, EPB41L2, NR2C2, GOLGA5, ADAM22, ASXL3, GPM6A, ZFC3H1, TBC1D22A, ADAMTS15, KRI1, LOC100505474, SLC20A2, VWA8,
NUP160, HAVCR1, COL22A1, SORCS1, JAKMIP1, TMEM181, CDIN1, SPAG9, LOC100289495, CDH5, IQCJ, JAM3, NUP85, EYA4, DMAC2L, CDH23, RFTN2, C10orf105, PDE8B, LYST, ZGLP1, ARHGAP22, SLC14A1, COL19A1, CMKLR2,
VIP, SIPA1L2, ERBB4, SDC2, SIRPA, LOC284661, PP13004, RSPO2, C4BPB, WDR70, GP6, ARHGAP26, SLC1A3, SYN2, CHCHD5, SLC39A10, NPTN, CXCR6, SUMO3, SCGN, ENDOD1, FGF2, C11orf24, MEIS2, KCNN2,
PPP4R3B, SPIDR, LUZP2, PRKDC, KIAA1614, TMEM81, SMYD2, LOC100507195, PTPN5, ROPN1, COL13A1, KRT81, GNA14, NUDCD3, GRM5, SHB, WDR86, SYNPR, LINC00550, MAP3K9, PCSK7, FBXO32, RELCH, ABCC6, TAS2R8,
BTG1, LRRC32, MCF2, LMBR1, LINC00299, FRRS1L, TTBK1, AQP4-AS1, RNF152, LINC01630, PROX2, TRMT9B, MORN1, CELF4, MMS22L, KCNK10, CLDN16, MRAP, SDK1, SLC2A13, TINAG, NGEF, XRN1, IGSF21, RNF144A,
LINC00486, FLJ39080, SLC35F4, AOAH, SLC25A51, ZNF100, ELF1, VGLL4, CAMKMT, DGLUCY, FAM149A, ROBO2, TMEM132D, TTC39B, ATG7, LPGAT1, STON1-GTF2A1L, DCTN6, FOXK1, DLX6-AS1, CSRNP3, OSBPL10, TSPAN18, MYH16, TSN,
SEMA3E, PSMD9, RAB28, GRM6, IPO7, LDLRAD1, CFAP91, NSMCE2, ZNF417, BIK, RNF220, PRICKLE1, PYROXD1, KIF13A, ZNF610, GRHL2, TCOF1, HSD17B3, UNC79, PLCZ1, GYPC, SHROOM3, PRKCB, GTF2E2, PDCD6IP,
SNX30, VTA1, MMRN1, TYSND1, SMTNL2, KCNK16, DLGAP4, MMP24, CA6, OPALIN, DGKB, ENPP5, MGLL, SYNDIG1, STEAP1B, CANX, LOC100506393, RNF157, NDUFA11, WRN, DPF3, CATSPERE, UBXN8, KCNB2, PPFIA2,
TOX3, ADAMTSL3, SLC39A7, RANBP3, PCSK5, LOXHD1, LRRN2, HHAT, SCAPER, LINC00290, DNAH8, CD2AP, NOM1, ALDH18A1, USP22, TAS2R10, THSD7B, MACO1, SH3GL2, TMEM245, HDC, TMEM255A, PRDM15, HCRTR2, CUEDC1,
STK32C, FMO5, NEDD9, DTNA, TLR7, PARD6G, ZRANB2-DT, KCNJ6, WASF1, SUCLG2, CDC40, IRF4, ABCC4, PDCL3, SPATA4, ZNF454, ANKRD31, PLAGL1, RAPGEF1, SSBP3, RASGEF1C, TBC1D15, DPEP2, CDK15, STAM2,
OR1N1, ELF3, EXTL3, ABCG1, PTGFRN, LRRTM4, MYT1L, AAA1, MTHFD1, UBE3B, ARHGAP15, SLC38A12, SPATA18, NDFIP2, COL6A5, CSF1R, DGCR2, GGCX, SUGT1P3, HPD, NAALAD2, ST18, GRB10, ZNF420, MKX,
NRP1, SP4, ABHD17C, MSH6, FERMT2, XPR1, LOC100506371, NFYC, RNF26, LINC02901, MAL, VAX2, GMEB2, SAXO2, TRAPPC13, SH3GL3, ADAMTSL1, CEP55, TANGO2, CFAP251, NEK7, KCNH7, PUS1, PPP1R36, TCF12,
MTCL1, CYP3A7, LRRK2, NUF2, ZGRF1, MCHR2, CACNB4, LINC00548, MFRP, PPP5C, MYH9, PHACTR3, NCOA3, AGBL4, ADCY8, TDRD5, ASPH, ADGRF5, TGFBR1, STK35, PPM1L, AKR1C8, PRKCE, LOC100505835, DNER,
ZNF532, MCC, CA12, TEX14, GRM7, NUAK1, CASZ1, ATP6V1B1, NEK2, LOC100133207, BACE1, NOS1, ZNF365, FAH, MS4A4A, HIP1, POGLUT1, RAI14, DHX38, PIGK, SLC7A1, SETD1B, NRG3, C3, TTF2,
PRIMPOL, IP6K3, MAGEB16, ERMP1, FXR1, IL33R, DAB2IP, CLN6, REPS1, ANO5, ZFP69B, SPN, RAMP1, PDGFD, UNC5D, LARP7, TRIM5, HLA-DPB1, GHRHR, FREM2, UBE3D, DISP2, MAP2, PTPRF, LOC100506869,
DBF4, TC2N, TRPM1, GABRG3, IGFBP1, HOXA-AS3, CTNS, RECQL, KDM4A, BTRC, DNM2, HEYL, IQCE, C18orf63, AKR1C3, DAPK2, PRKAR2B, STAP1, NCOR2, TBC1D14, ARHGEF7, TRAP1, ZNF418, SLC5A9, ATP8A2,
IMPA2, LOC100288866, PURA, FAM114A1, LOC643542, HOGA1, SNX19, SHC4, SLC22A16, SLCO6A1, ZNF664-RFLNA, PDE1C, OCM, TMEM132B, PPM1A, HK3, CCDC136, F7, IL5RA, SLC46A2, TLN1, ZNF280D, EML4, CLN8, PRPF31,
TXNL4B, PICALM, CTBP2, LOC100507065, ACSL1, CCDC102B, GLTP, DBNDD1, INSR, EXOC2, ZW10, EPHB1, PNLIPRP1, ENOX1, RNF130, GRM3, FCRL3, PANK1, DNAJC27-AS1, LYRM9, CHCHD3, PGM1, DNAJC27, MLLT3, RPS6KA2,
ZNF623, TOPAZ1, FANCF, SPTLC3, SPRING1, VLDLR, ARHGAP10, ZNF569, CHST11, RAP1GAP, CST5, ACTN2, SMAD3, C16orf46, DKK3, MAP3K21, PCDHA1, DCDC1, CCDC73, SHPK, AXDND1, GLCCI1, MSI2, TTLL6, OTOGL,
PADI1, GYG2, AKAP6, COTL1, CKAP2, CECR2, ARHGAP31, LRRC8C, KCNIP1, MEST, IL1A, CD9, CCDC14, VWA2, TARS3, TRA2A, PALD1, NUP88, MYO1E, STPG2, NEURL1, TPM2, SH3PXD2A, CENPO, SLC12A8,
CHRM3, STK31, SCARB2, TNC, LOC100128398, EFCAB11, NGF, MRPL46, THUMPD3, MRPS11, STX18, ANKRD55, NLRP5, CD200R1L, RAD52, RPGRIP1L, APCDD1, HADHB, LCAT, RIPK4, IVD, TTLL9, TNFSF10, STAB2, CYP39A1,
ZBTB20, GALK2, KLHL12, SLC35F1, VSX2, GSTA4, PLCB2, IL7R, ENPP6, ZNF606, LINC00303, POMC, RERGL, PGGT1B, NETO1, LOC730102, RABIF, HP, SERPINB8, MANSC1, FSTL5, EGF, SLC45A4, WNK1, LYPLAL1,
EIF4ENIF1, CA10, POU6F2, PDE1A, TBX1, RIC8A, TMEM163, KIAA0930, ANKRD20A8P, SLC22A24, SLC2A1, ATXN2L, CCDC112, PDE5A, CLHC1, TUFM, PEX6, MEP1A, SEMA6C, JPT2, P2RX5, SHISA9, CACNA1E, EPRS1, PPP6R3,
NFAM1
